Organism: Schizosaccharomyces pombe
Source: PomBase single-locus phenotype annotations

Genes whose perturbation gives this phenotype (1):
- num1 (dynein-anchoring factor Num1): num1delta (deletion, microscopy) PMID:31582398; mcp5-CCdelta (fusion_or_chimera, Not assayed or wild type, microscopy) PMID:31582398; mcp5-CCdelta (fusion_or_chimera, Not assayed or wild type, Other) PMID:31582398

Phenotype: abnormal mitochondrion inheritance during meiotic cell cycle
A cellular process phenotype in which mitochondrion inheritance is abnormal during the meiotic cell cycle. Mitochondrion inheritance is a cellular process that results in the distribution of mitochondria into daughter cells after mitosis or meiosis, mediated by interactions between mitochondria and the cytoskeleton.
Identifier: FYPO:0007275
Synonyms: abnormal mitochondrial inheritance during meiotic cell cycle
Parent terms: is a abnormal cellular process during meiotic cell cycle; is a abnormal mitochondrion inheritance
